# Familial Autoinflammatory Syndrome, with or without Immunodeficiency

Organism: Homo sapiens
Source: Rat Genome Database disease ontology annotations
Evidence codes: IAGP association of genotype and phenotype

Characterized by onset of various autoimmune features usually in the first decades of life, although later onset has been reported. Caused by heterozygous mutation in the SOCS1 gene on chromosome 16p13. (OMIM)

Genes annotated directly (1):
- SOCS1 (suppressor of cytokine signaling 1): IAGP from ClinVar; IAGP from OMIM; IAGP from ClinVar PMID:25741868

Identifier: DOID:9002063
Synonyms: AISIMD
Parent terms: is a Hereditary Autoinflammatory Diseases
